# cytolytic granule lumen

Organism: Homo sapiens
Source: Gene Ontology annotations
Aspect: cellular component
Evidence codes: TAS traceable author statement

Any cytoplasmic membrane-bounded vesicle lumen that is part of a cytolytic granule.

Genes annotated directly (2):
- GZMB (granzyme B): located in, TAS
- PRF1 (perforin 1): located in, TAS

Identifier: GO:1904856
Synonyms: cytolytic granule cytoplasmic membrane-bounded vesicle lumen; cytoplasmic membrane-bounded vesicle lumen of cytolytic granule; cytoplasmic membrane-enclosed vesicle lumen of cytolytic granule
Parent terms: is a vacuolar lumen; is a cytoplasmic vesicle lumen; part of cytolytic granule
